positive regulation of potassium ion transmembrane transport
Gallus gallus, Gene Ontology annotations

Any process that activates or increases the frequency, rate or extent of potassium ion transmembrane transport.

Identifier: GO:1901381
Synonyms: positive regulation of potassium ion membrane transport; up regulation of potassium ion transmembrane transport; up-regulation of potassium ion transmembrane transport; upregulation of potassium ion transmembrane transport
Parent terms: is a positive regulation of potassium ion transport; is a regulation of potassium ion transmembrane transport; is a positive regulation of cation transmembrane transport
Regulates: positively regulates potassium ion transmembrane transport
Child terms with annotated genes: positive regulation of potassium ion import across plasma membrane (5); positive regulation of potassium ion export across plasma membrane (1)
Aspect: biological process
Evidence codes: IEA electronic annotation

Genes annotated directly: involved in, IEA (6):
- AKAP6 (A-kinase anchoring protein 6)
- FHL1 (four and a half LIM domains 1)
- KCNE1 (potassium voltage-gated channel subfamily E regulatory subunit 1)
- KCNE5 (potassium voltage-gated channel subfamily E regulatory subunit 5)
- KCNH2 (potassium voltage-gated channel subfamily H member 2)
- KCNQ1 (potassium voltage-gated channel subfamily Q member 1)

Further genes annotated to more specific terms (6):
ATP1B1 ATP1B3 KCNIP2 WNK1 WNK2 WNK4
